PPM1F (Homo sapiens): relations recorded in curated interaction databases

PPM1F interacts with AATK (IntAct/BioGRID) [PMID 28065597]; ARHGEF7 (BioGRID) [PMID 11864573]; CAMK2A (IntAct/BioGRID) [PMID 11559703]; CCNF (BioGRID) [PMID 36114006]; CDC25B (IntAct/BioGRID) [PMID 27880917]; CEP164 (IntAct/BioGRID) [PMID 26638075]; CFTR (IntAct) [PMID 36012204]; CLEC16A (BioGRID) [PMID 36538041]; CPT1C (BioGRID) [PMID 33961781]; DIAPH1 (IntAct) [PMID 18230650]; EGFR (BioGRID) [PMID 28065597]; ELAVL1 (BioGRID) [PMID 19322201]; ERBB2 (IntAct/BioGRID) [PMID 28065597]; ERBB3 (IntAct/BioGRID) [PMID 28065597]; ERBB4 (IntAct/BioGRID) [PMID 28065597]; FAM161A (IntAct/BioGRID) [PMID 16169070]; FBXO32 (BioGRID) [PMID 33462405]; FBXO6 (BioGRID) [PMID 22268729]; FEM1B (IntAct/BioGRID) [PMID 11559703]; HDAC1 (BioGRID) [PMID 34709266]; HNRNPH1 (BioGRID) [PMID 26760575]; IGF1R (BioGRID) [PMID 28065597]; INSR (BioGRID) [PMID 28065597]; KCTD6 (BioGRID) [PMID 33961781]; KDM1A (BioGRID) [PMID 34709266].
PPM1F interacts with KLHL8 (BioGRID) [PMID 32296183]; KLK15 (BioGRID) [PMID 33961781]; LATS1 (BioGRID) [PMID 30863499, 35027733]; LMBR1L (BioGRID) [PMID 31073040]; LMTK2 (IntAct/BioGRID) [PMID 28065597]; LSM6 (BioGRID) [PMID 35831314]; MARS1 (IntAct) [PMID 16169070]; MEOX1 (BioGRID) [PMID 32296183]; MST1 (BioGRID) [PMID 30863499]; MUC20 (IntAct/BioGRID) [PMID 28514442]; MYC (BioGRID) [PMID 29467282]; NDRG1 (BioGRID) [PMID 30863499]; NIN (BioGRID) [PMID 28718761]; NR3C1 (BioGRID) [PMID 31182584]; NTRK1 (BioGRID) [PMID 25921289]; OGT (BioGRID) [PMID 32994395]; PHB1 (BioGRID) [PMID 27025967]; PHF21A (BioGRID) [PMID 34709266]; PLEKHA4 (BioGRID) [PMID 31091453]; PPM1B (BioGRID) [PMID 37506885]; PRKAA1 (IntAct/BioGRID) [PMID 20801214]; PRKAA2 (IntAct/BioGRID) [PMID 20801214]; PRKN (BioGRID) [PMID 35256949, 35509820]; PSMA3 (BioGRID) [PMID 22079093]; PTK7 (IntAct/BioGRID) [PMID 28065597].
PPM1F interacts with RBCK1 (BioGRID) [PMID 35831314]; RIGI (BioGRID) [PMID 32513696]; ROR1 (IntAct/BioGRID) [PMID 28065597]; ROR2 (IntAct/BioGRID) [PMID 28065597]; RPS6KA1 (BioGRID) [PMID 31678930]; SLC16A11 (IntAct) [PMID 28666119]; SLF1 (BioGRID) [PMID 33961781]; SPRTN (BioGRID) [PMID 33567341]; TCAF1 (BioGRID) [PMID 35831314]; TOMM22 (IntAct/BioGRID) [PMID 29568061]; TRIM67 (BioGRID) [PMID 36215168]; TRIO (BioGRID) [PMID 26344197]; WEE2-AS1 (BioGRID) [PMID 36168628]; WWOX (BioGRID) [PMID 30619736].